# Ullrich congenital muscular dystrophy

Organism: Homo sapiens
Source: Rat Genome Database disease ontology annotations
Evidence codes: EXP inferred from experiment; IAGP association of genotype and phenotype; ISS sequence or structural similarity

A congenital muscular dystrophy that is characterized by congenital weakness, hypotonia, proximal joint contractures, marked hyperlaxity of the distal joints, with a loss of ambulation (if achieved) and uniform respiratory insufficiency during childhood that has material basis in mutations in COL6A1, COL6A2 and COL6A3 genes.

Genes annotated directly (3):
- COL12A1 (collagen type XII alpha 1 chain): EXP from CTD; IAGP from ClinVar PMID:25741868
- COL6A1 (collagen type VI alpha 1 chain): EXP from CTD; ISS from MouseDO
- COL6A3 (collagen type VI alpha 3 chain): IAGP from ClinVar; ISS from MouseDO

Further genes annotated to more specific terms (1):
COL6A2

Identifier: DOID:0050558
Synonyms: late onset scleroatonic familial myopathy; muscular dystrophy, Ullrich type; scleroatonic muscular dystrophy; UCMD; Ullrich disease; Ullrich scleroatonic muscular dystrophy
Parent terms: is a autosomal dominant disease; is a autosomal recessive disease; is a Sclerosis; is a Collagen VI-related Myopathy
Child terms with annotated genes: Ullrich congenital muscular dystrophy 1B (1); Ullrich congenital muscular dystrophy 1C (1); Ullrich congenital muscular dystrophy 1A (3); Ullrich congenital muscular dystrophy 2 (1)
